microRNA set: response to mitochondrial depolarisation
Species: Homo sapiens
Database: miEAA, miRPathDB GO Biological process mature

microRNAs (2):
hsa-miR-17-5p, hsa-miR-199a-5p
